VPS24 (Saccharomyces cerevisiae): relations recorded in curated interaction databases

VPS24 interacts with CCR4 (BioGRID) [PMID 29158339]; IST1 (IntAct) [PMID 28183979]; SNF8 (IntAct/BioGRID) [PMID 12194858, 23063125]; VPS25 (IntAct) [PMID 23063125]; VPS36 (IntAct) [PMID 23063125]; VTA1 (IntAct) [PMID 28183979].